Organism: Homo sapiens
Source: miEAA, NPInter precursor

microRNAs (2):
hsa-mir-6838 hsa-mir-98

microRNA set: ERP29
